PMC8102200-41375 2021 1234 MOESM6 ESM.xlsx-one-step-down-Unnamed 0
Homo sapiens, Enrichr library Rummagene signatures

Study: PMC8102200
Set type: gene sets mined from supplementary tables of open-access papers
Resource: https://rummagene.com/

Labelled down (1763):
URB2, LPCAT3, DSTYK, RPS6KB1, RHOF, SFPQ, UBC, SERPINB6, AP4S1, MED30, LST1, ZNF107, KCNC3, RPL9, EHD3, SLC2A1, MAP3K21, TRAF5, CNST, FCRL1, DIABLO, SPAG9, KMT2D, RPL7, SEMA7A,
F11R, ST6GALNAC6, B3GLCT, MAP2, VHL, EGR2, GPBP1L1, MANBA, EGR3, HLA-DRA, HOPX, ISCA1, KLHL18, PPM1B, TP53BP2, ITGAX, EXOSC2, MYH10, CCDC17, NUTM2B, CHPT1, RRP7A, TMPPE, SWAP70, DNM1L,
ELF4, SETD1B, OSM, HACE1, SMAD3, RASGRP2, BCL2A1, RBM26, UHMK1, NAB2, CAMLG, SCRN1, ABCB1, ARID4B, ZNF408, PET100, LACTB, USP15, CDS2, PRKY, B4GALT1, AMZ1, KANSL2, ARL10, TNIP2,
PSIP1, TATDN2, TOM1, ARID5B, SHF, MKNK2, AXIN1, KSR1, MAP4K4, FOXP1, HABP4, S100A4, VCPKMT, CCSER2, FBXO7, TNFRSF18, SSBP4, ZNF486, FADS3, RPL11, WDR45B, CD52, JDP2, EID3, AHDC1,
PIP4P1, IL6, HINT3, RHOC, FXYD7, SCAF4, PRNP, FBXO41, SAP30BP, TANC2, SERPINB8, WIPF2, AGO4, THOC1, ASIC3, USP16, ZBTB48, PTPN12, RPGR, IL12A, NIPBL, KLF9, PHF10, KATNA1, RASSF3,
RAP1GAP2, MARF1, STAT5A, LRRK2, NAALAD2, PTGER4, ZNF703, CNOT2, FBXL14, STRN4, OSBPL10, USF3, ZYX, LRCH1, PDPK2P, PCIF1, PRDM4, SBK1, STAT6, HNRNPCL4, EEIG1, ZNF267, SNX10, DTX1, SEMA4F,
RLF, MED23, ARHGAP17, TBC1D32, MYT1, INO80D, LFNG, CD82, TSPOAP1, SGMS1, ZFYVE27, IL7, FOXK1, GMEB2, ABR, TRABD, SSH2, IQCN, DDX39A, LTBP4, WNT16, ITPR1, UTP20, UST, IBA57,
JAM3, CBLB, AOC3, DMAP1, BEND4, ATAD3C, NAA60, PPAN-P2RY11, CD72, TMEM231, LIMD2, TLR2, ZNF384, RNF103-CHMP3, IFRD1, TAF1L, CA5B, PPP4R3A, CCDC141, HUS1, BTBD9, ZFAND5, PAN3, RPL19, RETREG1,
SOS2, NAMPT, TRMO, TMEM123, HMGXB4, DCK, CXCR4, TIAM2, CRIM1, UNC119, R3HDM2, TAF1D, LRRC34, LBH, RAB11FIP4, RPL35A, OGFRL1, BBC3, RPS25, SC5D, SESTD1, RPL12, CSNK1G2, CD37, KDM5A,
ARF6, MCM9, PHLPP1, RALGAPB, MECP2, HSF5, SRCAP, CCDC171, TOPORS, RHBDD2, RC3H2, KBTBD4, CTDSPL2, ZBTB11, CNOT8, DSE, MAP1LC3A, UBA52, BRPF1, MSL2, FRY, ZNF407, TNFRSF10D, KHDRBS2, CNTF,
RFWD3, RNF44, CHD7, LRRC40, SEC22C, GABPA, AVPR2, TNRC6C, IMMP2L, ZDHHC21, LRCH4, NBEAL2, BIRC3, RNF38, BZW1, MORF4L1, HLA-DMB, TTC32, INKA1, TRIM39, LPAR2, USP42, RAB5C, CXCR5, DNAJA4,
GRAP2, BPTF, EPHB6, SERF1B, MAP6D1, NLRP9, NUTM2A, RRP7BP, BNIP2, RASA4B, ZNF506, MAPRE2, KAT6A, ZNF292, PAFAH1B2, TENM4, ZNF469, FAM193A, ZNF236, HPS4, MCF2L, ANKRD49, JMJD6, TSC22D2, ZNF91,
NR4A3, SAV1, ECE1, DOCK6, FAM133A, LRRC57, PTPRE, VTI1A, SIMC1, ZNF716, BRAP, COMMD6, SIGLEC5, ZNF718, GPR18, AP5B1, GPATCH3, EEF1A1P5, CACUL1, HCK, NIN, METRNL, RCOR3, GPM6A, PPP1R9A,
USP7, TMEM63B, SLC66A2, ABCF3, SMAP2, OTULIN, GPATCH2L, ARAF, RASA3, CDC42SE1, IST1, ACBD5, USP34, SIGLEC10, SMAD4, GORAB, PPBP, AGO1, MAP3K2, MTMR1, NFKBIZ, MZT2A, ATP2A1, NIPSNAP3A, CDK16,
TSC22D1, BCL7B, PHIP, NAP1L5, SRSF11, ARMC8, BLOC1S4, ERP27, SIGLEC16, ACSM3, WNT3, NCKAP5L, ARID2, ZNF831, SOCS1, COX19, CYP2U1, RPL10A, RBMS2, SH2B3, ZNF317, ATAD3B, ZFP36L1, AKIRIN1, BCL9L,
LEMD2, BEST1, ABLIM1, CDK12, CHKA, CBX4, CTSK, CGNL1, ZNF728, RPL23A, SETD1A, TMOD2, SORBS3, NACA, TCAF2C, SKAP1, MKRN4P, HSF2, SYF2, SMARCE1, TANK, WDR35, BCL7A, ZNF90, TFAP2E,
CEP95, QTMAN, MBOAT1, EML4, SRSF6, VASN, GRK6, DDX27, STK26, ARRDC2, ZMYM5, LCOR, PUM1, RND1, RBM7, MTMR6, FBXO3, NOTCH2, CNNM4, SERF1A, GIT2, RANGAP1, UVRAG, GIGYF1, UTP25,
MKRN1, TENT2, RPS9, SBNO1, RPL18A, ZNF208, SPAG1, METTL14, IFNGR2, PACS1, SASH3, GAPVD1, HOOK3, TAF1, SFSWAP, UTRN, LY6G5B, PI4K2A, RPL4, FZR1, SPEN, SENP6, ASB6, KCNN4, USP39,
RP9, SDC3, SH3YL1, ZBTB43, ARID1B, USP9X, YPEL2, RRAGC, WDFY2, ZNF410, RPL13, PTCD1, RPS10, PKIG, RNF216, PROSER3, RPSA, RHOBTB3, NANOS1, COL4A3, ARB2A, NAGPA, PCGF5, SFT2D2, ATF7IP,
SYAP1, NAAA, SIAH1, RNF139, MCOLN2, RBM25, FGFRL1, RC3H1, ATP2B1, BCLAF1, ANGEL2, SLC2A3, SMAD7, MNMIP1, KLHL36, DNAJB2, OSGIN2, NINJ1, PMAIP1, TMEM67, FYN, ADAM8, GPN2, CCR6, SDK2,
NR4A1, GTF3C4, ATXN7, LHFPL2, NUMBL, DTX4, DGKD, SLC68A1, ETS1, PHEX, MTMR9, GRIN3A, FANCD2, TMEM163, CDKN2D, TMEM170A, TMEM44, SDCBP2, SAP30L, WDR55, CCDC93, CD22, CHORDC1, NXPH4, LZTS3,
ZNF418, BCL10, NDUFAF5, ZNF117, ATAD2B, ZNF687, RP2, SIN3A, ZEB1, USP8, TBC1D22B, BLTP3B, LRRC37A3, NCBP2AS2, SLC2A14, FLVCR1, RAPGEF1, TNFRSF25, SERPINB9, PLK3, DMXL1, FBXO42, TTC39B, HSPBAP1, SYNGR2,
RABGGTB, PPIL4, L1CAM, HEG1, DYNLT3, SFMBT1, PATJ, APLP1, CDC40, ABHD15, RNMT, ARHGEF18, CCNJ, PDE3B, AKT3, ATF7IP2, ANK2, RPS29, ARRB2, PSTPIP1, NXT1, PIK3AP1, EGR1, FBXL3, SUN1,
SBDS, DCLK2, GEM, KMT2A, DNAAF9, FEM1B, RPS18, CD2AP, DDX3X, ADNP2, IRF8, RBM4, RASGRF1, SPG7, URGCP, CDC42SE2, TLK2, ST14, GALNT10, RPAIN, SEC61A2, KYNU, CHST10, RUNX3, MYSM1,
ESCO1, CR1, HRK, DIRAS1, DUSP8, ARID4A, RNF125, EIF1B, PHF3, WDR11, ATG16L1, SP3, TMEM63A, TGFBR1, SREK1, EFHD2, CRAMP1, RAB8B, USP44, POLR3E, SYNGR3, LATS2, FOXJ3, TESPA1, SNRPB,
PIDD1, SETD2, RPL32, DZANK1, ROCK1, FAM133B, ZCCHC2, ARHGAP5, DDX6, KCNAB3, UBR4, HNRNPH1, ARHGAP20, CNIH2, PHLPP2, RPS13, PI4KB, KDM4B, SLC15A3, TMEM127, TLE4, NFKB1, TYW5, TIGD3, PPP2R5A,
ZBTB35, TCOF1, CLN8, P2RX5, DOP1B, ZBTB34, TET2, TEAD2, ERBIN, RNASEK, NAA16, YWHAH, XPO6, HIPK1, NGRN, FAM228B, USF2, CAMK2A, FCHO1, NFKBIB, RPLP2, PRRT3, DNAJB6, ZDHHC20, MTCH1,
NAF1, RMP64, KIAA1958, MAP3K14, RAPGEFL1, FAM117B, NEMF, PRXL2C, ZFPM1, IP6K2, SCAF11, TASOR2, KRABD3, GGA1, RANBP2, GRK5, RPL6, GNL1, WDR43, ZNF124, RPL21, LANCL2, DDX21, RPS23, ZNF281,
RIN3, MBP, RBM48, ADGRE5, KANSL1, RPL3, FSCN1, RPS16, HNRNPH3, NKG7, TNFAIP3, ATAD3A, ZBTB10, SLC25A34, SPECC1, MYO5A, EIF1, SLC18A2, OBI1, TMC8, L3MBTL3, AKIRIN2, ITGAM, BEND5, GGA2,
HNRNPC, TOPBP1, MAP3K5, ARPP19, SGSM1, HLA-DQB1, SHOC2, NRGN, LRRC18, EIF3L, PPARD, MTMR7, TMEM131L, BICDL1, CDK11B, GNAO1, RAD9B, TACC1, RHOG, GLUL, PDRG1, TUBB2B, CLIP2, ADSS2, ZNF451,
WASHC2A, ZNF316, ATXN7L3B, PTPN6, KIF5C, COL19A1, DUSP10, TLCD3A, TTC24, AMPD3, TTC39C, PIK3IP1, CFAP36, MTSS1, PSTK, TGOLN2, TSTD2, ZC3H12A, JUP, SENP5, MNDA, LEF1, TRPS1, INF2, BCL2L15,
IFNGR1, SLC4A7, DHX8, HSPA9, PLAGL1, CD40, ILF3, BHLHE40, PLEKHA2, TOMM20, BRD9, PER2, PCM1, PPP1R15A, TRAK1, SNX8, BRD3, GNA12, PEAK1, LTB, KLC2, PTBP2, SAMD8, FMR1, CES3,
YBX1, BRAF, HES1, MID2, TNRC6A, TM2D3, FARP1, MPEG1, ZBTB24, PCBP2, CLASRP, FAM169A, MAP3K9, KDM7A, NUTM2D, DR1, MAFK, ARAP2, NSMF, RPS3A, SH3BP1, RBSN, PHB2, SEPSECS, RABGAP1,
INPP5K, TNFSF9, PTPRK, FILIP1L, MYO1C, ETV6, ESPNL, CYRIA, USP24, ADAM22, LUC7L, FNBP1, SPIB, MED26, FTH1, PRKRIP1, STK24, IRS2, SPRY1, LRRC37A2, CRTC2, CYTH1, TCF4, AFTPH, TBC1D10C,
PRKD3, ICA1L, TXLNG, SLC9A7, AKT2, CA14, SPATA2, CELF1, DIS3L2, DENND6A, FCRL2, ANKLE2, LIMK2, LTA4H, TP53I13, ARHGAP45, SYNJ2, CPNE2, TNFRSF10B, ZMIZ2, JAK1, PLEKHM2, PTAFR, KAT7, SLC9A8,
LRATD2, PPP1R15B, LYST, TCFL5, ZFHX3, NCK2, SIRT1, RPL5, PLCB2, TMEM201, BOD1L1, YTHDC1, KATNIP, SACS, SDE2, SLC22A15, KLHL11, GLI1, FYRD1, XAB2, PRRC2C, STAU1, SLBP, SF3B1, HES6,
PDZD8, AKAP8, PRDM8, UBE2I, HTR3A, SLC23A2, ILKAP, CDKN2AIP, DCUN1D1, GNB5, HAUS3, FBXO21, TP53I11, ARIH1, RASA4, FMNL1, SIPA1L1, PAX5, MED15, DNASE1L1, EXOC6B, KLHL2, BCL11A, CDC42BPG, RPS2,
MSANTD3, TNFSF12, ZYG11A, CORO2A, TRAF6, RPL34, SLC60A1, EEF1B2, ODAD4, SGTB, NOD1, U2AF1, PCF11, H3-3A, TAGLN2, YJU2B, PEX5, ZSCAN25, ZBTB32, CALHM6, KMT2E, TMEM71, CA11, RPLP1, ZNF136,
DENND5A, HCN3, ADCY3, JOSD1, TRAF4, LRRFIP1, NDRG2, CCNY, EMILIN2, CHD9, MED13, ITK, IGF1R, NIPAL4, GMIP, NSUN7, WASHC2C, MGRN1, CREBBP, CNR2, YLPM1, ICOSLG, DUSP4, FLNB, SNIP1,
HLA-DQB2, CD74, YBX3, PRR7, DNAJC5B, EBF1, PF4V1, DDX20, VWCE, UGCG, EZR, VAV3, WTAP, SULF2, NGDN, SMG1, TFEC, LDB1, SNX9, PCDH9, CHD4, LCK, ZNF735, COTL1, MXI1,
MAPKAPK5, ATG4D, ADGRE2, TLE1, RRP12, AKAP5, MXRA7, PSD, PRDM2, KLHL29, FBRSL1, TOMM7, ZNF679, CD47, IER5, FAM43A, CHD8, RBAK, VCPIP1, FBRS, PIK3R1, RCOR1, RSBN1, CCT6B, IER2,
SNTA1, NFKBID, AHNAK, VCL, UBXN7, N4BP3, CHMP7, SPATA13, UBOX5, ZNF880, TP53BP1, PAWR, SAMD4B, AP1G1, DYRK2, GDPD5, RPL36, DENND4A, CMIP, ATG9A, EPG5, NIP7, PAPSS2, PRKCB, TMEM267,
RPL18, RPP21, DCAF4L2, KDM2A, CIITA, IFT57, CNPPD1, MIER3, ADCK2, NAA15, CCNK, PRPF3, CELF2, GPX4, TGFBRAP1, BTBD6, CSF1, MZT2B, YOD1, KCNC4, INPP5D, TGIF2, PLK2, ABCB4, LARGE2,
R3HDM4, EIF3F, FAM168B, CCR7, PPAN, LY86, PCNX2, DDX43, ENG, FLNA, KBTBD2, RPS12, PHACTR4, CCDC62, WBP11, ANKRD11, ITPKB, DGAT2, EAPP, PYHIN1, SH3BP4, CYB5R2, RNF135, USPL1, ZNF490,
MDN1, UBQLN1, TGFBR3, ZMYM2, FBXO11, PER1, RAB3IP, AMFR, NCR3, MAP3K3, UGT8, QRICH1, ZNF329, SLC25A37, RTL6, FOXP4, RNF43, RPSA2, SNRPA1, ARL4D, BEX2, BEX1, RAB21, ZNF319, PYGM,
TFAM, RNF130, TAF7, BBX, ZEB2, KPNA1, SEPTIN8, ABCA2, VAV2, TSPYL5, CFAP20, SLC29A2, SCAF8, DDX5, RBM33, EIF4A2, NUTM2E, DNMBP, OTUB2, UHRF2, SLC15A4, ZBTB14, SESN3, GP1BA, FAM13B,
NIPSNAP3B, FGD3, RPL23, CERT1, SIGLEC11, HNRNPA1L3, PHF20, KCNQ5, RAD54L2, LSM14A, ITPK1, TFCP2L1, SNRK, RNF169, ANK3, ESS2, EGLN2, APLP2, S1PR1, SLC20A1, GRAP, HNRNPA1, UIMC1, CRYBG1, SLC25A24,
WDR83, RAVER2, BRIX1, TCAF2, RPL15, MPPE1, WHR1, ABI1, CCNB1IP1, SLC1A2, IL16, SON, KAT8, SUMO3, DIAPH2, GPBP1, NSD3, PHC2, BIN3, GARRE1, PRP4K, CYB561D1, SERPINE3, RBM38, ICE1,
CYTH3, CASP9, ADPRM, ZNF732, ZNF821, TMF1, CD1D, PITHD1, BICD2, CORO7, ZBTB1, LPGAT1, RFX3, RIOK1, HIVEP1, ARGLU1, MOB4, PRPF38B, ABHD17B, FAM167A, SNX2, MAK16, ELP2, DMD, TMEM170B,
ZKSCAN2, TRIM2, WDR48, HNRNPCL2, AHR, MYBPC2, SIGIRR, ARL4C, MORC3, CNPY3, MMD, UBQLN2, GGA3, SMURF1, ATXN7L2, ZNF595, CR1L, CAVIN2, TAF1C, EEF1A1, POLB, TGM2, CS, OGA, NUTM2F,
TRIM3, ING1, RAP2C, ZCCHC12, NFKBIA, KLF16, PPM1A, MIGA1, KIAA1191, POLR1E, B3GNT7, OAZ2, EIF1AD, HNRNPA1L2, CCDC50, TMBIM1, NT5DC3, TRAPPC10, MAP3K8, AFDN, SAR1A, SLC9A5, YY1, TOE1, TTL,
CELSR3, SYBU, MOB1A, B4GALT5, ADAM17, REXO1, GEMIN4, SYS1, CUL9, ZFP91, EOGT, TC2N, TSPYL4, WIPI2, DLGAP4, SH3PXD2A, NAA30, SUPT5H, RPL27A, RPS27A, RAB33B, RPS19, NUTM2G, ZNF800, CLCN6,
MAP9, BTNL9, PDPK1, ITPR3, GPATCH8, SLC24A1, SMAGP, ADD2, METTL16, PTMA, IL4R, ZNF708, LDAF1, FAM91A1, S100A9, ASB7, ZNF670, BANK1, ANKRD13A, EIF4B, CYFIP2, MAP4K5, TRA2B, LRRC37A, USP12,
PDE2A, ACP5, SYCP2, RBM27, JUND, SLC25A36, LDLRAD4, AGFG1, TGFBR2, FAT1, COX4I1, CLU, TRIM33, GPR3, EVL, SLC16A4, MALT1, RPL31, MIMS1, AGER, RFX7, GNA13, ETV3, ZNF318, SGPP2,
TMEM88, PLEKHA1, ZNF18, ELF1, ALKBH4, CGRRF1, FEM1C, TLE5, RPL37AP8, PNMA1, KRR1, SIPA1, FAM222A, MMP14, COL9A2, ZNF446, RALGDS, TNFSF12-TNFSF13, LRRC32, PRKX, SH3D19, SMARCD1, KIF21B, CNKSR2, FBXO33,
RASSF1, KCNH8, DOK7, NECAP2, MGAT5, CEP120, RSF1, PDE8A, PHC1, RPS8, TGIF1, SLC44A2, PF4, MTM1, ST6GALNAC3, CNOT4, WDR37, SLC6A6, SEC24B, OTUD4, WDR91, BAG5, RRAS2, FARP2, VMA22,
FGR, INO80, RPS14, MIDN, CD83, EXOSC6, CD84, SUPV3L1, MYO5C, CENPV, PASK, BIRC6, PATZ1, ZC3H7A, CUL3, HHEX, SREBF1, SRSF10, XRCC3, NUP155, HAGHL, PPTC7, STIM2, RPL30, RELB,
ATXN7L3, TMEM62, TRIO, USP30, ELF2, NR2C1, CCL28, CDK11A, SF1, ZNF644, COLGALT1, YTHDC2, DENND3, RPL22, PIK3CD, SATB1, PLEKHO1, NOCT, FHIP2A, TCEA2, ZBTB39, CRBN, SLC75A1, INAFM2, KLF7,
TUBB2A, JMJD1C, RBM34, POLR2M, CTNNB1, GDF7, RUBCNL, RGS12, HIVEP3, RBMX, CACNA1F, OSER1, PDE1B, VEZF1, KDM3B, EAF1, CCDC12, MEIOC, FCHSD1, ARL4A, RRN3, ZBTB16, HEATR1, KIAA1328, ENGASE,
ING3, ARHGAP4, CRYM, ZNF395, RBM39, POU2F1, ZAP70, DIP2B, IKZF5, PHF2, PCSK7, ZXDC, PRKRA, NUP153, RIT1, RPS4X, PTK2, ZNF746, RPL38, SELENOO, PHF12, DEK, RNF220, RIPK2, CAMK1D,
IZUMO4, CHD3, CNN3, FFAR1, LAMP1, HECA, KANSL3, FLYWCH1, MICU3, FAM76B, DGKA, CD69, SUSD1, BRD1, ACRBP, MICAL1, SINHCAF, SERPINB1, CD247, CDC14A, SFI1, CAMK4, ZNF722, PITPNM2, ZNF287,
UBXN1, EP300, RNF41, RGMB, PBX4, RRN3P2, KRAS, AP1S3, PDE4B, NOL9, EPM2A, PLEKHG2, THBS1, RPLP0P6, MYO9B, ZBTB37, TOP1MT, CSNK1D, STX12, PACS2, LRRC37B, ARHGEF1, AASS, LYSMD2, AHCTF1,
RGS2, GPSM3, YEATS4, KDM5C, FAM76A, KLF6, SRRM1, TESC, RSRC2, CCDC38, DEPDC5, PATL1, SGPP1, SKI, ITGA5, CARD19, TAB3, BACH2, RPL13A, SLC25A38, SORL1, BDP1, CCDC174, RELA, NME9,
TGFB1, STAC3, GABPB1, RILPL2, ZNF483, PRPF39, ZBTB5, TPST1, DUSP2, ACIN1, KCTD9, RNF19B, QPCT, SNRPF, HLA-DMA, OPN3, NRROS, ZNF726, ZCCHC18, SYT17, EEF1D, PRKCH, RO60, INPP5F, DDX24,
RPLP0, ZFAND2A, ECD, ARHGEF7, CARMIL3, MSANTD1, DCAF4L1, OXSR1, RELT, RAB11FIP1, REL, DMXL2, FOSL2, RPL37A, CDK13, HAUS8, RMC1, RPS15, RARA, LAMB1, HNRNPCL1, TNFRSF10C, ZNF597, KPNA6, NDUFV2,
THAP12, LUC7L2, TAMALIN, TTYH3, KCNJ14, DCAF4, FBL, PCGF3, MICOS10, SOX4, GNG2, KCNH4, TET3, DHX9, ACVR1B, PIGA, NFKB2, TBC1D12, KDM3A, ZBTB17, EPHA4, ATXN3, HERC1, CCNT1, CCDC6,
NKX3-1, STARD9, MIDEAS, RNF141, DHX36, TNKS, PWP2, ZNF639, CHFR, FXYD5, CFAP184, MAP3K12, RFTN1, ZNF383, RRP15, ZNF335, WNT10A, TRA2A, PLEKHF2, ELK4, CHMP3, ITSN2, FBXO31, KCTD2, IRF2BP2,
KLHL20, RPL37, CDK9, CAPG, DNAJB14, DHX40, MSR1, USP36, LYN, H3-5, VPS13D, RTTN, DMPK, MOB1B, PEG10, ENDOU, AREL1, ACER3, CD70, HLA-DOA, MIER1, ZNF729, MKLN1, LAPTM5, APBB1,
RBBP6, CLK3, WAC, WDFY4, PTPDC1, RBM15, TNFRSF10A, POLR1F, SPOPL, PFKFB3, BMAL1, KDM2B, PLXNA1, ASXL1, LMBR1L, ERF, CD80, VPS18, PRMT9, YAF2, CREM, PUS10, CIB1, TAB2, CRIP1,
CCDC9, RPS6, AOC2, CFAP45, RCN2, ZNF764, ARHGAP24, ZFP90, ZNF99, GRAPL, DNHD1, BCAP29, SIGLEC14, STAM, FNBP1L, PIM3, TRAF3IP2, CCDC78, KLF2, GRIK3, POFUT4, MTPAP, MARCHF3, CHD1, ZNF326,
CCDC92, RABGEF1, TSPAN33, THUMPD2, CENPC, SBF2, SLC25A26, IP6K1, USP47, PHF5A, TRIAP1, RPL29, NUP205
